HIST2H4A
Homo sapiens, miEAA, miRTarBase mature

microRNAs (21):
- hsa-miR-18b-3p
- hsa-miR-19a-3p
- hsa-miR-19b-3p
- hsa-miR-203b-5p
- hsa-miR-26b-5p
- hsa-miR-3122
- hsa-miR-34a-5p
- hsa-miR-3913-5p
- hsa-miR-450a-1-3p
- hsa-miR-450b-3p
- hsa-miR-4512
- hsa-miR-4713-3p
- hsa-miR-5089-5p
- hsa-miR-6075
- hsa-miR-638
- hsa-miR-6513-5p
- hsa-miR-6718-5p
- hsa-miR-6728-5p
- hsa-miR-769-3p
- hsa-miR-887-5p
- hsa-miR-98-5p
